Organism: Mus musculus
Source: miEAA, miRWalk GO mature

microRNAs (14):
- mmu-miR-103-3p
- mmu-miR-107-3p
- mmu-miR-149-5p
- mmu-miR-17-5p
- mmu-miR-190a-5p
- mmu-miR-19b-3p
- mmu-miR-223-3p
- mmu-miR-26a-5p
- mmu-miR-297a-5p
- mmu-miR-301b-3p
- mmu-miR-30a-5p
- mmu-miR-340-5p
- mmu-miR-34b-5p
- mmu-miR-362-5p

microRNA set: GO0032507 maintenance of protein location in cell
